PRKN
Homo sapiens, miEAA, miRTarBase mature

microRNAs (14):
hsa-miR-181a-5p, hsa-miR-3187-3p, hsa-miR-4435, hsa-miR-335-5p, hsa-miR-548s, hsa-miR-588, hsa-miR-4755-3p, hsa-miR-26b-5p, hsa-miR-19b-3p, hsa-miR-1303, hsa-miR-4701-5p, hsa-miR-483-5p, hsa-miR-193b-5p, hsa-miR-19a-3p
